Organism: Rattus norvegicus
Source: Rat Genome Database disease ontology annotations
Evidence codes: ISO sequence orthology; ISS sequence or structural similarity

Genes annotated directly (4):
- Ass1 (argininosuccinate synthase 1): ISO from CTD; ISO from ClinVar PMID:10987146; ISO from ClinVar PMID:11708871; 1 more | susceptibility, ISO PMID:7557970
- Slc25a13 (solute carrier family 25 member 13): ISO from ClinVar PMID:10369257
- Slc25a15 (solute carrier family 25 member 15): ISO PMID:10369256; ISO PMID:10805333
- Slco2a1 (solute carrier organic anion transporter family, member 2a1): ISO from ClinVar PMID:24153155

Further genes annotated to more specific terms (2):
Apob, Arg1

Disease: citrullinemia
An inherited urea cycle disorder that involves the accumulation of ammonia and other toxic substances in the blood.
Identifier: DOID:9273
Synonyms: argininosuccinic acid synthase deficiency disease; argininosuccinic acid synthetase deficiency; Argininosuccinic Acid Synthetase Deficiency, Complete; Argininosuccinic Acid Synthetase Deficiency Disease; argininosuccinic acid synthetase deficiency disease, partial; argininosuccinic acid synthetase deficiency, partial
Parent terms: is a urea cycle disorder
Child terms with annotated genes: classic citrullinemia (2); Citrullinemia Type 2 (2)
